UTP23 (Saccharomyces cerevisiae): relations recorded in curated interaction databases

UTP23 interacts with CCR4 (BioGRID) [PMID 29158339]; DSN1 (BioGRID) [PMID 21107429]; FCF1 (BioGRID) [PMID 28082392]; GAR1 (IntAct/BioGRID) [PMID 18467557]; GCN1 (IntAct) [PMID 16429126]; IMD3 (IntAct) [PMID 16429126]; KRI1 (BioGRID) [PMID 28082392]; KRR1 (IntAct) [PMID 29054886]; NAB2 (BioGRID) [PMID 19840948]; NHP2 (BioGRID) [PMID 28082392]; NOC4 (BioGRID) [PMID 29361028]; NOP58 (BioGRID) [PMID 21558325]; NRD1 (BioGRID) [PMID 22028667]; RPL5 (IntAct) [PMID 16429126]; RPS17A (IntAct) [PMID 16429126]; SEC63 (IntAct) [PMID 19536198]; SSA1 (IntAct) [PMID 19536198]; SSA2 (IntAct) [PMID 16429126]; UTP4 (BioGRID) [PMID 22431976]; XRN1 (IntAct) [PMID 16429126].